MRPS36
Homo sapiens, Harmonizome dataset NURSA Protein-Protein Interactions

mitochondrial ribosomal protein S36. Mammalian mitochondrial ribosomal proteins are encoded by nuclear genes and help in protein synthesis within the mitochondrion. The mitochondrial ribosome (mitoribosome) consists of a small 28S subunit and a large 39S subunit. They have an estimated 75% protein to rRNA composition compared to prokaryotic ribosomes, where this ratio is reversed. Another difference between mammalian mitoribosomes and prokaryotic ribosomes is that the latter contain a 5S rRNA. Among different species, the proteins comprising the mitoribosome differ greatly in sequence, and sometimes in biochemical properties, which prevents easy recognition by sequence homology. This gene encodes a 28S subunit protein. Pseudogenes corresponding to this gene are found on chromosomes 3p, 4q, 8p, 11q, 12q, and 20p. [provided by RefSeq, Jul 2008] (NCBI Entrez Gene Database, 92259)

Link: http://www.ncbi.nlm.nih.gov/gene/92259
Set type: interacting protein
Association: protein-protein associations by co-occurrence of proteins in complexes recovered using IP-MS
Measurement: protein complex by immuno-precipitation followed by mass spectrometry

Genes (5):
OGDH, OGDHL, DLD, PDHB, PDHA1
